Organism: Macaca mulatta
Source: Gene Ontology annotations
Aspect: cellular component
Evidence codes: IEA electronic annotation

Genes annotated directly: is active in, IEA (8):
TSPOAP1, NOS1, PRKCB, ITSN1, ACTG1, CPLX1, CALM3, PRKCG

GO term: calyx of Held
The terminal specialization of a calyciferous axon which forms large synapses in the mammalian auditory central nervous system.
Identifier: GO:0044305
Parent terms: is a axon terminus
